Gene list: Endocytic Recycling (GO:0032456)
Species: Homo sapiens
Database: Enrichr library GO Biological Process 2026
Set type: genes annotated to a Gene Ontology biological process
Resource: http://www.geneontology.org/

Genes (84):
ACAP2 ANKRD27 ANKRD50 ARF6 ARL4C ATP6AP1 BLTP1 CCDC22 CCDC93 CMTM6 COMMD1 COMMD10 COMMD2 COMMD3 COMMD4 COMMD5 COMMD6 COMMD7 COMMD8 COMMD9 DENND10 DENND1A DENND1B DENND1C DYNC1LI1
EHBP1 EHBP1L1 EHD1 EHD2 EHD3 EHD4 EIPR1 ENTR1 EPS15 HGS LMTK2 MICALL1 MICALL2 MYO1D PTPN23 RAB11A RAB11B RAB11FIP3 RAB11FIP4 RAB12 RAB13 RAB14 RAB17 RAB35 RAB7A
RAB8A RAB8B SEC16A SNAP23 SNF8 SNX12 SNX17 SNX27 SNX3 SNX30 SNX31 SNX4 SNX7 STX12 STX16 STX6 TRARG1 VAMP4 VPS13B VPS26A VPS26B VPS26C VPS29 VPS35 VPS35L
VPS39 VPS50 VPS51 VPS52 VPS53 VTI1A WASHC1 WASHC2C WIPF3
